Gene set: cytokine activity (GO:0005125)
Species: Danio rerio
Database: FishEnrichr library GO Molecular Function 2018
Set type: genes annotated to a Gene Ontology molecular function

Genes (90):
admp, bmp10, bmp15, bmp16, bmp2a, bmp2b, bmp3, bmp4, bmp5, bmp6, bmp7a, bmp7b, bmp8a, ccl19a, ccl19b, ccl20a, ccl20b, ccl25a, ccl25b, ccl32a, ccl34b, ccl35, ccl36, ccl38, ccl38a,
ccl39.6, ccl44, clcf1, cntf, csf1a, csf1b, csf3a, csf3b, cxcl11.7, cxcl12b, cxcl18b, cxcl19, cxcl20, cxcl32b, cxcl8a, cxcl8b, cxl34b, epoa, epob, gdf10a, gdf10b, gdf11, gdf2, gdf3, gdf5,
gdf6a, gdf6b, gdf7, gdf9, ifng1, ifng1r, ifnphi1, ifnphi4, il11a, il11b, inha, inhbaa, inhbab, inhbb, lft1, lft2, LOC100002392, LOC100329520, LOC100332902, LOC100334604, LOC101883994, LOC101884623, LOC101885590, LOC567472, LOC567656,
m17, mstna, mstnb, ndp, ndr1, ndr2, scg2a, scg2b, spaw, tgfb1a, tgfb1b, tgfb2, tgfb3, tgfb5, xcl32a
